Organism: Xenopus tropicalis
Source: Alliance of Genome Resources disease annotations
Further genes annotated only to more specific terms: 5482
Evidence codes: IEA electronic annotation

Associated genes (1):
- cog7 (component of oligomeric golgi complex 7): implicated via orthology, IEA based on COG7 (Hsa)

Disease: genetic disease
A disease that has material basis in genetic variations in the human genome.
Identifier: DOID:630
Synonyms: genetic diseases; Genetic Disorder; genetic disorders; Hereditary Disease; Hereditary Diseases; HEREDITARY DISORDER
Parent terms: is a Congenital, Hereditary, and Neonatal Diseases and Abnormalities
Child terms with annotated genes: desquamative interstitial pneumonia (1); monogenic disease (4211); hereditary lymphedema (10); progressive familial intrahepatic cholestasis (12); chromosomal disease (309); familial hypertrophic cardiomyopathy (50); polygenic disease (75); Cenani-Lenz syndactyly syndrome (1); advanced sleep phase syndrome 3 (1); frontotemporal dementia and/or amyotrophic lateral sclerosis 3 (1); frontotemporal dementia and/or amyotrophic lateral sclerosis 4 (1); atrial heart septal defect 3 (1); atrial heart septal defect 4 (1); cataract 27 (1); brachydactyly type B1 (1); brachydactyly type E1 (1); brachydactyly type B2 (1); brachydactyly type E2 (1); brachydactyly type A1C (1); brachydactyly type A1D (1); thalassemia (63); primary hypertrophic osteoarthropathy (2); Marfan syndrome (32); Kallmann syndrome (7); inherited metabolic disorder (2260); Nervous System Heredodegenerative Disorders (895); Hereditary Eye Diseases (398); Familial Hemophagocytic Lymphohistiocytoses (9); Laminopathies (21); Hereditary Neoplastic Syndromes (160); Genetic Skin Diseases (572); Dwarfism (136); Congenital Pain Insensitivity (7)
